Organism: Drosophila melanogaster
Source: Alliance of Genome Resources disease annotations
Evidence codes: IEA electronic annotation

Associated genes (1):
- Sos (Son of sevenless): implicated via orthology, IEA based on SOS1 (Hsa)

Disease: gingival fibromatosis 1
A gingival fibromatosis that has material basis in heterozygous mutation in the SOS1 gene on chromosome 2p22.
Identifier: DOID:0070771
Synonyms: GGF1; GINGF; GINGF1; gingival fibromatosis, type 1; hereditary gingival fibromatosis 1; HGF
Parent terms: is a autosomal dominant disease; is a gingival fibromatosis
